Disease: Larsen syndrome
Species: Homo sapiens
Database: Alliance of Genome Resources disease annotations
Description: A syndrome that is characterized by autosomal dominant inheritance of large-joint dislocations and characteristic craniofacial abnormalities.
Identifier: DOID:14764
Synonyms: dominant Larsen syndrome; Larsen syndrome, autosomal dominant; Larsen syndrome, dominant type; LRS
Parent terms: is a autosomal dominant disease; is a cleft palate; is a Joint Dislocations; is a Larsen Syndromes; is a Tooth Abnormalities; is a cleft lip
Evidence codes: IAGP association of genotype and phenotype

Associated genes (1):
- FLNB (filamin B): implicated, IAGP
